Organism: Homo sapiens
Source: ChEA3 tissue library, endocrine glands
Content: genes co-expressed with the factor in samples of this tissue

Co-expressed genes (300):
RPS6KA3, AFTPH, LMTK2, USP12, KLHDC10, ANKIB1, SLC9A6, EIF4H, SYNJ1, AREL1, CHD8, SNX12, MOAP1, ZNF800, NUMB, SLC49A4, PSEN1, ARL13B, PURB, TRAPPC14, TIPARP, YES1, SOS2, ZBTB33, GPD2,
AP3M2, TNPO2, SGPP1, ZNF443, SLK, HIVEP2, SPIRE1, BAZ1B, XKR6, PANK3, PPTC7, FSTL5, OR4F3, KTN1, NOP9, LARP1B, MTPN, MFAP3, PALS1, LAMP2, NIPA1, OXSR1, BMI1, SLC6A8, HNRNPMP1,
ARHGAP5, ZNF146, RPRD1B, LMAN1, RCOR1, PRKRIP1, ARRDC3, PIP4P1, TPBG, SPAG9, PGAP6, ZDHHC23, ZNF398, KCTD7, AKAP9, ZNF649, FERMT2, YWHAG, FBXO33, ZNF324, KLHL26, INSIG1, ZFYVE1, HBP1, ZNF155,
UBQLN1, CPD, ZNF441, SLAIN2, REPIN1, PTGS2, TASP1, ZNF730, TRMT61A, ACSL4, CFHR3, ZNF473, PDP1, SOCS4, CTDP1, PWWP2A, CCNT1, NCR3LG1, PTAR1, FAM199X, LPIN2, HIF1A, BRAF, SART3, RP11-1070B7.2,
GOLPH3, LEMD3, TAS1R3, GNG12, MYO9B, FRYL, SYNGR3, NUFIP2, TOR1B, MAGEC2, POM121, VEZF1, ZNRF2P1, SLC37A3, CLTC, RRAGD, CDC42, C1GALT1, MAK, ZKSCAN8, PHF8, ZBTB11, ILRUN, FOXJ3, CDKL2,
SUN1, ATP11B, TRPC4, HOXD11, ZBTB21, CDK14, FAM168B, SMURF1, NPEPPS, PHTF2, ASPHD1, FNDC3B, PIP4K2C, PAGE2, LRRFIP1P1, ZSWIM4, NOTCH2, PABPC4L, RLIM, SERINC1, ZNF184, ADGRG6, IL36RN, UPF1, ATXN1L,
PYGO1, SERPINB2, C1orf159, ZNF142, GMEB2, USP24, RBM27, ZC3H12A, MMGT1, ZNF132, GPR75, ARHGAP35, LIN54, SIX4, IQGAP1, MAGEA12, SLC35A2, ZNF787, CCDC93, ZXDB, GORASP1, GBE1, RBFOX2, RBBP8, MAGEA3,
GPNMB, ITGAV, SEC24A, TET1P1, RAB8B, USP36, MTF1, MCM7, CRYZP1, KLHL25, NFYA, TRAPPC10, CELF1, TTI1, JAG1, IL13RA1, SEL1L, PPP1R12A, PLEKHA8, CEND1, DDX20, PALM2AKAP2, ZFP3, SCYL2, MTMR3,
LBP, MEF2A, SLC19A2, TBC1D22B, MAGEA1, SOD2, CSAG1, GTF2H4, RP11-272L13.4, MAGEA2B, SMG7, MKRN2, ZBTB6, LYSMD3, GNA13, SUCLA2P2, TCF20, FEM1C, SKIC2, RP4-814D15.1, TIGD6, OTOGL, AGFG1, CCNT2, DMRTA1,
RALGAPA1P1, LRP6, FBXO3, ZNF680P1, DYRK3, CPEB2, NCKAP1, MYH13, TP53BP1, TWSG1, SRPK2, PTBP3, ZNF700, DSCR8, KCNK1, MAP3K4, GATAD2B, ANKRD17, EIF2B5, RNF175, ARHGEF18, CSTF2T, CD70, PGBD1, IDS,
MDFIC, HAPLN1, AC004980.10, MEX3C, PPP4R1, RAVER2, LUZP1, AC145212.2, RP11-30H9.1, BRAP, MAGEA9B, RBM12, RGL4, TSNAXIP1, FMR1, KLHL18, OR7E7P, MAGEA2, RP11-473O4.1, SMCHD1, MEX3D, DPY19L2P3, GPR3, ZNF805, RNF19B,
TXNDC16, ACTL10, WAC, TIFA, SAMD4A, SDCBP, MAFK, TMEM59L, JAK1, RABGEF1, OCRL, SLC39A14, HMGXB3, AAGAB, CLIP2, ZNF433, STAC, GLRB, BSDC1, AC073091.2, NBPF26, ARL5B, KLF10, FHIP1A, RBM33

Transcription factor: ZFP28 (ZFP28 zinc finger protein)
